MP_ABNORMAL_STERNUM_MORPHOLOGY
Mus musculus, MSigDB 2026.2.Mm, Mammalian Phenotype Ontology

any structural anomaly of the long flat bone of the chest that articulates with clavicle and first seven rib pairs; from rostral to caudal positions, the sternum consists of three parts: manubrium, body, and xiphoid process

Exact source: MP:0000157

Members (253):
A2ml1, Aasdh, Aass, Adamts2, Adamts6, Adamtsl3, Adnp2, Alad, Alkbh1, Amer1, Amn, Ankrd48, Arhgap10, Arid5b, Arih1, Arl6, Ash1l, Atp2c2, Auh, Bmp4, Bmp5, Bmp6, Bmp7, Bmpr1b, Bmpr2,
Bpnt2, Brca2, Cacna1s, Cbfb, Cbx2, Ccn2, Ccp110, Cdkn1c, Cep55, Chuk, Col27a1, Cpap, Cplane1, Crebbp, Csrnp1, Dchs1, Deaf1, Dennd5b, Derl2, Dgke, Dip2c, Dll3, Dmrt2, Dnaaf4, Dppa4,
Dvl2, Dvl3, Dync1li1, Dyrk2, Eda, Efemp1, Efnb1, En1, Eya1, Fat4, Fbrsl1, Fer, Fgf9, Fgfr1, Fgfr2, Fgfr3, Fgfrl1, Fhip1b, Flna, Flnb, Foxc1, Foxh1, Fras1, Fst, Fstl1,
Fuz, Gars1, Gdf11, Glce, Gli2, Gli3, Gls2, Gnai3, Gpc3, Gpcpd1, Grhl2, Gsc, Gsdmc, Gsk3b, Hagh, Hmbox1, Hoxa10, Hoxa4, Hoxa5, Hoxb2, Hoxb4, Hoxb7, Hoxb8, Hoxb9, Hoxc4,
Hoxc8, Hoxc9, Hoxd3, Hoxd8, Hps6, Hsd17b4, Hspg2, Ifit3, Ift25, Ift27, Igf2, Igf2r, Impa1, Inpp5e, Intu, Irf6, Jade2, Jarid2, Kat2a, Kdm3b, Kif7, Klhl12, Kmt2a, Lage3, Lamp3,
Lasp1, Lfng, Lmna, Lmo4, Lncpint, Ltbp4, Map3k4, Mdfi, Megf8, Mfsd1, Mgrn1, Mink1, Mks1, Mllt3, Mosmo, Mrap, Mtf2, Mtmr11, Myf5, Myf6, Myh10, Myh8, Myo6, Myog, Naa25,
Nabp2, Nelfa, Nexmif, Nt5c3, Nxn, Osbp, Osbpl8, Pah, Pan3, Pax1, Pcdha2, Pcdhb13, Pcgf2, Pcgf6, Pcnt, Pcsk5, Pdgfra, Pds5a, Pds5b, Pgap1, Pgbd1, Pgbd5, Phc1, Phc2, Phf20l1,
Phka1, Pkdcc, Plek2, Ppat, Prickle1, Psen1, Psip1, Ptch1, Pthlh, Ptp4a1, Rad54l2, Rnase6, Rnf113a1, Rnf135, Rpl38, Rps7, Runx2, Sacs, Schip1, Scmh1, Sema3a, Serpine1, Sgpl1, Sh3pxd2a, Sh3pxd2b,
Sik3, Six1, Slc29a1, Slc30a2, Slc35a3, Slc36a1, Smad3, Smarcad1, Smchd1, Snd1, Sox11, Sox5, Sox6, Sox9, Sp3, Spns3, Ssbp3, Sspo, Stac3, Sulf1, Sulf2, Tab1, Tagln2, Tapt1, Tasp1,
Tbx1, Tcf15, Tenm4, Tfap2a, Tgfb2, Tgfbr3, Tiparp, Tmem107, Tmem216, Tmem8b, Traf4, Trim16, Trps1, Tshz1, Tubgcp2, Tulp4, Ubl7, Uncx, Upf3b, Vangl2, Vps33a, Wbp11, Wdr19, Ypel2, Zbtb16,
Zeb1, Zfand5, Zfp950
